Organism: Homo sapiens
Source: miEAA, NPInter mature

microRNAs (48):
- hsa-miR-656-3p
- hsa-miR-767-3p
- hsa-miR-101-3p
- hsa-miR-378c
- hsa-miR-1185-5p
- hsa-miR-510-5p
- hsa-miR-378b
- hsa-miR-218-1-3p
- hsa-miR-549a-3p
- hsa-miR-26b-3p
- hsa-miR-631
- hsa-miR-3163
- hsa-miR-548t-5p
- hsa-miR-629-3p
- hsa-miR-600
- hsa-miR-200a-3p
- hsa-miR-556-3p
- hsa-miR-16-2-3p
- hsa-miR-15b-3p
- hsa-miR-1269a
- hsa-miR-151a-3p
- hsa-miR-619-3p
- hsa-miR-580-3p
- hsa-miR-154-3p
- hsa-miR-492
- hsa-miR-1294
- hsa-miR-144-3p
- hsa-miR-548n
- hsa-miR-200b-3p
- hsa-miR-422a
- hsa-miR-137-3p
- hsa-miR-665
- hsa-miR-455-3p
- hsa-miR-490-3p
- hsa-miR-487a-3p
- hsa-miR-889-3p
- hsa-miR-338-3p
- hsa-miR-4251
- hsa-miR-485-3p
- hsa-miR-378a-3p
- hsa-miR-377-3p
- hsa-miR-1253
- hsa-miR-26a-2-3p
- hsa-miR-28-3p
- hsa-miR-570-3p
- hsa-miR-3123
- hsa-miR-548x-3p
- hsa-miR-1297

microRNA set: NEK4
